axonal fasciculation (GO:0007413)
Drosophila melanogaster, FlyEnrichr library GO Biological Process GeneRIF Predicted zscore

Set type: genes predicted for the term from their co-expression with genes already linked to it

Genes (78):
- 18w (18 wheeler)
- AGO1 (Argonaute-1)
- aPKC (atypical protein kinase C)
- bowl (brother of odd with entrails limited)
- br (broad)
- Cap-H2 (Chromosome associated protein H2)
- ci (cubitus interruptus)
- Cip4 (Cdc42-interacting protein 4)
- Cirl (Calcium-independent receptor for alpha-latrotoxin)
- crb (crumbs)
- CtBP (C-terminal Binding Protein)
- dally (division abnormally delayed)
- DCP2 (Decapping protein 2)
- DIP2 (DISCO Interacting Protein 2)
- drl (derailed)
- ds (dachsous)
- ec (echinus)
- EcR (Ecdysone receptor)
- ed (echinoid)
- Egfr (Epidermal growth factor receptor)
- emc (extra macrochaetae)
- Eph (Eph receptor tyrosine kinase)
- Ephrin (ephrin)
- esn (espinas)
- exd (extradenticle)
- Fas3 (Fasciclin 3)
- fj (four-jointed)
- fng (fringe)
- fra (frazzled)
- ft (fat)
- fz (frizzled)
- fz2 (frizzled 2)
- Gli (Gliotactin)
- grh (grainy head)
- hbs (hibris)
- heph (hephaestus)
- hth (homothorax)
- Inx2 (Innexin 2)
- Inx3 (Innexin 3)
- jing (jing)
- kug (kugelei)
- mirr (mirror)
- mth (methuselah)
- N (Notch)
- nkd (naked cuticle)
- noc (no ocelli)
- Nrg (Neuroglian)
- Nrx-IV (Neurexin IV)
- ogre (optic ganglion reduced)
- pk (prickle)
- PlexB (Plexin B)
- pod1 (pod1 coronin)
- pon (partner of numb)
- Psi (P-element somatic inhibitor)
- psq (pipsqueak)
- pyd (polychaetoid)
- robo2 (roundabout 2)
- rols (rolling pebbles)
- sano (serrano)
- sd (scalloped)
- sdk (sidekick)
- Sema2b (Semaphorin 2b)
- Ser (Serrate)
- shg (shotgun)
- sinu (sinuous)
- stan (starry night)
- Sxl (Sex lethal)
- TBPH (TAR DNA-binding protein-43 homolog)
- tkv (thickveins)
- Toll-7 (Toll-7)
- Tollo (tollo)
- trn (tartan)
- uif (uninflatable)
- vari (varicose)
- wg (wingless)
- wnd (wallenda)
- Wnt5 (Wnt oncogene analog 5)
- zip (zipper)
